# carotid stenosis

Organism: Drosophila melanogaster
Source: Alliance of Genome Resources disease annotations
Evidence codes: IEA electronic annotation

Narrowing or stricture of any part of the CAROTID ARTERIES, most often due to atherosclerotic plaque formation. Ulcerations may form in atherosclerotic plaques and induce THROMBUS formation. Platelet or cholesterol emboli may arise from stenotic carotid lesions and induce a TRANSIENT ISCHEMIC ATTACK; CEREBROVASCULAR ACCIDENT; or temporary blindness (AMAUROSIS FUGAX). (From Adams et al., Principles of Neurology, 6th ed, pp 822-3)

Associated genes (8):
- Tollo (tollo): implicated via orthology, IEA based on Tlr4 (Rno)
- fzo (fuzzy onions): implicated via orthology, IEA based on Mfn2 (Rno)
- Toll-9 (Toll-9): implicated via orthology, IEA based on Tlr2 (Rno)
- Marf (Mitochondrial assembly regulatory factor): implicated via orthology, IEA based on Mfn2 (Rno)
- Tl (Toll): implicated via orthology, IEA based on Tlr2 (Rno), Tlr4 (Rno)
- EcR (Ecdysone receptor): marker via orthology, IEA based on NR1H3 (Hsa)
- Tehao (tehao): implicated via orthology, IEA based on Tlr2 (Rno), Tlr4 (Rno)
- CG7560 (uncharacterized protein): implicated via orthology, IEA based on MTHFR (Hsa)

Identifier: DOID:13001
Synonyms: Carotid Artery Narrowing; Carotid Artery Narrowings; Carotid Artery Plaque; Carotid Artery Plaques; Carotid Artery Stenoses; Carotid Artery Stenosis
Parent terms: is a carotid artery disease; is a Arterial Occlusive Diseases
